Organism: Homo sapiens
Source: ChEA3 tissue library, retina
Content: genes co-expressed with the factor in samples of this tissue

Co-expressed genes (300):
HSPA4L, TPMT, GOLGA4, EXOC8, LARP4, PTER, GAPVD1, USP32, IDE, PLS1, HPS5, SLC17A5, BAG4, COQ10B, ATP11B, THAP5, RAB3GAP1, HIPK3, SMARCA2, ITSN2, APPL1, CDYL, PDZD8, ZNF800, TMTC3,
RO60, VPS13D, RFK, ATP6V1A, RSPH3, PURA, CHRM4, LPGAT1, CANX, SETD3, KTN1, ACOX1, PDHX, SDE2, RELL1, FBXO34, DNAJC16, LRIF1, HOOK1, ZCCHC7, VWA8, ARK2N, ENPP4, TSPYL1, CPEB4,
MAN1A2, CREBRF, ATP6V1C1, NDUFS1, PARG, LIG4, ALKBH5, RMC1, NKIRAS1, ZNF394, ZDHHC2, OTUD7B, GFM1, VCPIP1, PALS1, AL513412.1, LIN7C, PTEN, CCDC186, UVRAG, PNRC1, ACBD3, ITPR2, SYDE2, LRRC8B,
WASL, STX3, AC096949.1, PFKFB2, SOWAHC, JAK2, ACBD5, TOB1, RRAGD, C2orf69, TADA2B, ARHGAP5, ZDHHC5, GAN, CDC14B, C1QL3, FYCO1, LIN54, PDE8A, RAB33B, CCDC126, HECTD1, SAMD8, EVI5, LMTK2,
FAM20B, ARFGEF1, LYST, STRN3, SLC25A33, LRRC37A15P, RHBDD1, NR3C2, TMF1, KIF16B, TLCD4, FBXO8, WWP1, FAM149A, SGMS1, AMFR, SLC35F6, RREB1, ZNF79, FBXO33, ANKRD42, FSBP, DHX16, FBXL17, SLMAP,
COBL, TSNAX-DISC1, SCAMP1, RGPD8, MAP3K1, RP11-346J10.2, ZNF805, OMA1, TSGA10, DSTYK, MTFR1, RSRC1, CCPG1, SLC30A5, TMPPE, MIMS1, PPP3R1, MSH3, PRELID2, ATF7IP2, SGPP1, ATXN1, DNAJB14, FAM174A, LNPEP,
PHLPP2, SEC62, UBE2W, DCUN1D1, IFT70A, RALGAPA1, CARNMT1, GRID2IP, TMEM232, ARHGAP10, TDRD7, GPR160, MLF1, SLC25A25, ZBTB24, DDB1, CDC40, TRIP11, DNAJB4, MID2, ERO1B, GSKIP, ZBTB21, ARHGAP42, ZNF148,
FAM171B, CDC73, PLEKHF2, RANBP2, SPTBN1, MIER1, MBTPS1, CCSER1, RASGRF2, KRT8P46, GCC2, AC011330.5, KPNA4, SIK2, CCSAP, TULP4, DHTKD1, ZZZ3, FBXO28, TMED4, BBX, C1orf115, CCSER2, APLF, ZRANB1,
CNNM4, EPS15, HEATR5A, PCDHAC1, GPATCH11, CLPB, JAG1, CCDC110, HSPA4, TP53BP2, GUCA1B, EML6, PURB, MAP3K5, XIAP, ACSL6, ALDH6A1, STAT3, GDAP2, CLCN3, TRAJ45, PPP1CB, MYO3B, FNIP1, EFR3A,
KCNH5, GLUL, VPS37A, STPG2, DPP8, TRAJ48, SENP5, SASH1, DPY19L1P1, YOD1, RGS9, ARHGAP12, RBP3, CBX7, ZNF782, TIGD4, ZFAT, LRBA, R3HCC1L, SV2B, TRAJ28, IL6ST, XPO4, GOLIM4, SMU1,
CATSPERT, LIFR, NSFP1, ZDBF2, SHLD2, KDM4C, USH2A, RP11-582E3.4, ERLEC1, TRAPPC8, AQP4, TTC39C, TRAJ7, BLTP3B, U47924.6, ULK4, UBR3, CRY2, SLC6A6, ANO2, DMXL1, PLA2G12B, ZNF252P, GALK2, ANKRD13C,
EYS, TAX1BP1, EGF, SLC12A2, PIK3CB, EXOC6, KBTBD3, PCGF5, HMGN1P7, IMPG2, ABCD3, DNAAF11, KCNV2, DISC1, PLAAT1, RNF6, ABCG1, RIMS2, CACNB2, ATP6V1E2, TMEM33, FMN1, CDKL4, NPAT, IFNLR1

Transcription factor: ATF6 (activating transcription factor 6)
